Organism: Homo sapiens
Source: Harmonizome dataset GeneRIF Biological Term Annotations
Set type: biological term
Association: gene-biological term associations from literature-supported statements describing functions of genes
Measurement: association by literature curation

Genes (1391):
HNRNPA1 TTR THRB ANO2 SLC19A3 TACSTD2 TRB IRF2 GNB1L PGAM1 SLC4A4 RPH3A CPLANE1 PTPRZ1 SAA1 LTO1 NKAPL RHO SLC12A1 CIB1 ILK DSTN TLR1 PTPN22 EGFR
LPAR2 ERCC1 CDH2 IRF5 COL4A2 AMHR2 PLIN3 IL1RAPL1 ERVW-1 VCP XRCC4 IL7 CTLA4 KAZN SLC23A1 SLIT2 DLX5 C9orf72 NDN POLG KCNQ2 FZD6 CDKN2B PGR FGF20
ANKK1 LPA RGS4 TERT RAB7A WNT5A NNMT PSEN2 ADORA2A NRG1 CYP2C19 GPR183 ESR1 AVPR2 F8 TMEM43 PCSK9 PAX5 MMP1 TRAF6 USP3 POLL PLCE1 ADAM33 LHB
ABCB4 CADM1 MAPK1 MMP2 GJA1 MIR138-1 GNRH1 SUMO1 IL23A FXYD2 KISS1R PRB3 UGT1A9 CDX1 DTNBP1 SFN REN BAK1 PAX9 APOA5 MTERF1 CADPS2 PRKAB1 PKD1 MCL1
LGALS3 FUT2 PALLD VAMP4 GNAQ MSLN TNFRSF11A ALDH1A1 SHBG PRSS8 ERBB4 NFAT5 MEIS1 RAD51 SLC25A13 HRAS IL1B CDT1 IRAK1 XPA MTRR SFRP5 SHANK1 CHM SELE
MYCN BLK ITGB2 MAP3K3 VPS4A ADCY3 EGLN1 YES1 ELAVL4 APOBEC1 GRM7 MIR199A1 UBQLN2 MPO KRT5 WEE1 TFPI2 PRPS1 GRIN2B KIAA0319 RPS6KB1 PINX1 GSTM3 HSP90AA1 RECQL
SFRP1 CYP2C9 TLR2 ZNF639 AIMP2 GRK3 SERPINE2 MIR17 IL10 CHGA CD69 SRC CNR1 PPP2R2B FLOT1 HLA-DQB1 RUNX2 XRCC6 SNCB FAM167A MET NR1H2 PPFIA1 XPC SPINT1
KLRC1 RACK1 SLC30A8 DUSP4 CARD6 CXCL8 DKK3 MECP2 SLC2A1 NOS2 CXADR MAP3K5 MTHFD1 SUMO4 MAL2 SLC11A1 ALOX5AP LCE3B PBX1 HK2 ATM CHRM4 MIR146A HSPA1A S1PR1
MIR192 LTB4R2 CTTN FUS KLF6 MT-ND1 PSEN1 POU2F3 KIF2C PON2 AGER VAPB MIR222 SLC47A2 MUC5AC ADAMTSL3 CBX5 FBXL2 MIF PYY MBL2 ID2 PDCL2 FHIT PLEKHG4
ALDH1A2 GRM3 SCN8A MIR383 CYP19A1 DISC1 NOB1 RARRES2 TJP1 DNAAF4 SLC26A4 F13A1 TNFRSF21 LTBP1 PDK2 MFGE8 SLC6A3 APOE LTA RET PRAME TMEM67 JAK2 PLAT BROX
MKI67 RPSA GLO1 CXCL12 UCP2 MEIS2 EDNRB LTB4R CBR1 BRD7 HNRNPA3 NR5A1 HNF1B THAP1 CRKL IRF1 MICA GHSR FUT5 IL6ST HSPA5 SAT1 CEACAM6 RNASET2 PKD2
EZH2 KISS1 MIR130A GGPS1 FGFRL1 XRCC3 TFG SPINK1 MIR125A CD36 ADNP DAB1 BIRC7 CDH13 ZEB2 SLC1A1 SLURP1 SLC29A2 F2R H4C16 PEX1 CREBBP SQSTM1 GFER CCR5
DRD2 SNCG NEU2 DYNLL1 CYP1B1 NPY FGB MIR650 PLA2G6 DBH LTF TRD S100A8 VEGFA CFL1 MIR499A SLC23A2 YAP1 HGS DDR1 PIAS4 TIMM17A A1CF SORCS1 FUT2BP
SLC6A4 CIZ1 SP3 HDAC2 IRF3 P2RX7 SMAD4 ERCC5 MYL9 PEBP1 LRP5 GIGYF2 MIR124-3 MSH5 DLG3 NR5A2 ADRA2A FAP PRDX4 MAP3K8 HRH3 EBF3 CCL5 UBQLN4 NBN
CBX3 ADM SERPINA4 RTN4R RPS14 ADAMTS4 CDK1 SHANK3 DCTN1 COL6A3 SERPINE1 TERF1 EPX ANTXR2 VLDLR ITGB1 TGM2 NOX4 AMPD1 MPP3 CYP3A4 RIGI OPCML MIRLET7A1 CYP27B1
OGG1 HNRNPA2B1 PROX1 CASP8 AURKB KRT7 IL4 TNFSF12 BRCA1 TSHR AR SETDB1 ACHE BMX MAP3K1 TXN DNMT1 BUB1 PTHLH ANXA5 PGC SCN1A PRSS50 CD209 NFE2L2
CDA ESR2 GSTP1 UBQLN1 CALR GABRB3 TUBA4A NDRG1 DDC PDLIM7 AGTR1 BDNF PRSS3P2 MMP14 TNRC6A WNT4 CD38 HDAC3 ENTPD5 ABI3BP COL6A2 FOXC2 RECK MIR30D EFHC1
CYBB FABP3 ATN1 DCT RAB13 STAT1 KCNK2 CCKAR VIM MIR138-2 EDN1 PER1 SP1 CD2 SCN9A PAWR PRKCH NPM1 NLRP3 ALDH2 CSF2 STAT3 FOXO3 FHL1 TNFRSF8
PRKCE TAP1 KLK1 ACTG2 MZB1 PROCR RCAN1 CREB1 ASB10 MIR210 RXRA AXL HTT NKX3-1 ITGB3 TRANK1 ECE2 CASP3 HBEGF ARIH2 ICOS NFKB1 HAS2 CHRM3 MYOC
C19orf33 HAP1 STAM TYMS JUN TAP2 SLC10A1 CDH1 MIR199A2 COX11 FAS MIR30C1 NR4A2 EIF3A NR3C1 LRP2 MIR30C2 CACNA1A IDH2 LDLR SCN1B CYP3A5 LMNA GRK6 PAX2
PTGS2 FUT6 LGALS1 NR1H3 TNFRSF13C PMAIP1 CA2 NPPA MITF TSNAX MTHFR ELK3 TBXT FGFR4 APOD FGF4 PRNP CDK5RAP3 A4GALT PRSS1 VCAM1 FYN ING4 MMP7 CPE
CPSF6 CCR2 NLRP1 SOD2 TNFSF10 GPR37 KCNN4 TRPM8 FOXO1 KLRK1 ANXA1 MUTYH MIR20A NTF3 YWHAQ CKM NOS3 HRH4 TSSK6 XRCC5 PAX6 MTA2 HLA-B JAG1 GBA2
KIF11 TFB1M NAT10 DPP4 HLA-DRB1 RAB18 MIR33A FBXL21P LTBP2 CREM TFAM ARG1 HTR7 APOBEC3B MIR454 TSC2 USP24 VKORC1 AREG SNAI1 SMPX MDK GJB1 WFS1 TAF15
PARK16 TTBK1 PLG PLD2 OPTN CCND1 SELPLG ABCD1 CASP9 ECE1 AHR GRP CYP11B2 NHEJ1 HTR1A DCXR NPFF FOXP3 GRHL2 SKP2 IL33R PDCD1 MEFV TNFRSF11B GAD2
SOCS3 S100A9 TNF IAPP CHRNA5 SLC67A1 TYRP1 PKP4 VCL TF MIR155 IL4R RHOBTB1 SPARCL1 IRS1 GALR1 BCAS2 PIK3CB KDR TNFRSF4 COPA C1GALT1 BRCA2 RASSF1 GJA4
MIR137 ATXN7 PTP4A3 MYH7 PPM1D EPAS1 MUC2 PTEN ACE2 POLK KRT17 RASD2 TNFSF4 ARL8A HEPACAM ATP5F1B CDKN1B UBR1 SPI1 DRD4 LUM IL21 RIPK1 SOX9 CUL1
SOX2-OT ABCA1 ATG5 ANXA2 HIF1A LEP SLITRK1 ZYX APOBEC3G TUSC1 S100A4 PON1 NR2C2AP ALPL ANK3 DUSP6 QSOX1 RETN PRND ANGPT1 TCAP ALDH7A1 HLA-DQA1 ROCK1 GNA11
LRIG1 HNF1A VIP NDUFS5 ZNF300 AQP4 ADRB3 CYP2D6 DPYSL5 FGF2 MDM2 TRIB1 EIF2AK2 IL2 SLC16A1 MSH2 BPIFA2 PRIMA1 SETD2 CYBA ICAM2 NUDT1 HLA-DPB1 B4GALT1 CRP
ITGA2 DNM2 TLR9 DRD3 SEPTIN4 ROCK2 TARDBP ADCY8 CEBPA ERMN SLC17A1 SLC29A1 CCKBR APC IL23R CAP1 MDGA2 PPARG PINK1 SIRT1 GRN PEG10 HCRT KIT AHSG
IL1R1 MNAT1 KLF9 CRYBB2 ITGA2B ADAMTS5 PDGFD IFIH1 CCL20 MARCKS PRKN DEFB4A APOA1 SCYL1 LNX1 CBS IRAK4 PCOLCE HOTAIR CYP26B1 AKAP5 FGF7 ABCC8 BSCL2 ZNF804A
DDB1 TNFRSF1A GJC2 NFATC1 CYP2C8 TOMM40 FGF10 CAV1 ADAM9 H2AX CD40 TNPO3 NAIP IDH1 CDKN2A CDK2 FTO MIR181B1 KLF4 AVPR1A TFR2 BCL10 NLK ILKAP KRT8
SERPINB5 FANCG RAPGEF3 CCN2 MYP11 ASIC3 FGGY NOD2 FZD3 KAT2B GPR4 MIR491 TNFSF11 CFH SIRT3 HDAC5 FMO1 CUX1 MIR26A1 MAPT NPPB COMP LGALS3BP IFNG PARL
ADH1C GNL1 IRS2 IL6 ANGPT2 TGFBR3 NOS1AP MIR423 BCAR1 MAPK14 ZNF385B BCL2L1 CLEC7A ZEB1 HDAC6 H3-3A PTK2 HMMR SGCE BAG3 A2M SLCO1B3 OLR1 SFTPA1 APOM
MTG2 CCL22 BID GPR174 ATRX CDK5R1 GPBAR1 IDO1 HMGA1 CALCA EZR DCC PLK1 MYLK LCE3C IGFBP3 PIK3CG WNK1 FOXC1 HOXA10 INSIG2 GATA4 F10 PRRG4 C9
GBA1 ABCB9 POU1F1 TYMP LTC4S ERBB2 DMPK CD244 EDNRA IFT54 PSAP NQO1 CTSG ABCF1 PDE1A CYP21A2 TNFSF14 C5 MT-ND6 BECN1 TOPBP1 GFOD3P LALBA MIR520E MIR21
UMOD CD81 NAT2 MMEL1 TBK1 C7 AHI1 ATP13A2 SERPINC1 MS4A2 PTGER2 SERPINA3 EGF MMP3 CYP2J2 FGF1 SLC28A3 IL1A ODC1 GHRL CCL21 ZFP36 NTRK2 F3 BAG6
CACNA1C NEWENTRY IL17RC PLIN1 ATXN3 TAC3 APOC1 ADAR FEZ1 NOX1 TPO ADAM10 IL10RB BMPR1A SYP IBD5 MIR145 TRAF7 HOXB5 CYP2A6 GAPDH S100A10 HGF HSPA9 ADM2
PEX6 SERPIND1 TIMP1 DELEC1 TAAR6 ID1 F11 REL STAM2 CD55 IFNA1 KIR2DS1 UGT2B7 KRT18 FABP4 CSNK2A1 MMP9 VWF IBA57 CDK7 LRRK2 MLH1 CYP1A1 MAOA S100A1
MIR31 CACYBP GRM2 CRYAB ERCC2 ITPRID2 POU2F1 RCHY1 SNAP25 SLC2A2 CD163 AGTR2 IGF1 MEGF10 H1-1 TMA7 KCNH2 ENG MLNR E2F1 SLC38A1 DDR2 PDE4A ID3 POR
EPHX2 POU5F1 KDM1A TIMP3 SNCA ANKH OPRM1 FOXP1 TNFRSF1B EIF5A LPAR3 SURF1 COL4A1 GPC5 RTEL1 FKBP5 F7 IL17A GABRG2 HTR2A NUB1 H3C2 MAPK8IP3 RNASE1 CKB
ABCB1 SIX1 STAT4 LIPC AKR1B1 DMC1 TUSC8 RELA IMMT HDAC1 TOR1A FEN1 SPP1 PPARGC1A CCNA2 PRKCA DAOA CDKN1A CETP WT1 PLIN2 ACE GDAP1 CYP46A1 TSPO
BDKRB2 NRIP1 IFITM1 TLR4 HAVCR2 ENPP2 TRPV1 PTGFR MUC1 MYL2 ACTR3 YBX1 SLC22A2 BUB1B EEF1AKMT3 DAPK1 GNLY EHD2 TMED10 FUT3 TCF7L2 ITPA LMO4 FMR1 MSX1
PRRT2 SFPQ IL13 IGF2BP2 SYNPO MTDH ADAM17 CPB2 GBP1 TBC1D7 HLA-DRB4 BBC3 PPY RFC1 ERN1 SERPINA1 PPP1R12A MYO1A TP73 PRDM2 NLRP12 AICDA SDC2 CRH IL17F
FBN1 IL18 KIF17 MIR200A LY86 PIK3IP1 LMAN2L VEGFB CELF1 S100A6 GATA1 MIR203A CGNL1 CCNE1 SREBF2 OXT RAPH1 WIPF3 KIF21A RNF168 CYP2B6 SPHK1 PICALM NR2E3 MAFIP
NR1H4 APEX1 MTNR1B F5 EFNB1 LGI1 TAC1 HPS4 CNBP NKX2-1 CLDN16 ENO2 SLC47A1 TGFA MME OR7D4 GSTM1 GRID1 ACAN APOF THBS4 IL1RN MIR494 SMAD9 SGMS2
CTNND1 HDAC4 INPPL1 ETFBKMT APLN ADK AGT TNK2 DVL2 PRDX1 CRTC1 EIF2AK4 SDCBP HLA-C MIR122 MTOR MIR223 PF4 AHSP BAD PARP1 TAB2 CLEC4M HMGB1 CDC73
LBP PDPN DPYD BRF2 IKBKG CXCL10 PRB2 SLC17A9 MIR34A CEP131 MTUS1 FOXP4 GDF5 GDF3 COMT PREP EREG MCTP2 PNPLA6 NR1I2 EPHB4 SMN1 PLP1 LY6E BMP7
IREB2 FADS1 DRD1 FGFR1 TNFSF13 PSCA MYBPC3 COL1A1 FNDC5 ALB GPSM1 MAPK3 CD274 BMI1 LCN2 IFNB1 CFLAR SIRT6 AKT1 TNFRSF18 HAPLN3 NGFR PACRG PARK7 NAMPT
ITGB4 RNF7 BIRC5 GRIN1 ING5 CDK5RAP2 GALE MAP2K4 SOX2 CBR3 SCG3 CXCR4 ANXA10 UGCG LRP1 APOH CEACAM5 CDC25B GDF15 SLC22A6 NCAM1 EFNA2 CNTNAP2 ITPR2 CCNH
VPS35 RIMS1 ACVR1C KRAS BRAF TP53 BAX TP53BP1 ITPK1 PPIA ADH1B IGFBP4 PITX3 CCDC47 XRCC1 GCK MCPH1 SCN4A TNFSF8 IL2RA RHOA ASGR1 NFKBIA HLA-G IFIT1
ALDH5A1 MYC TMEM158 PIWIL1 GGH TNFSF13B SHH AMOTL1 USP26 CSE1L BCL2 NAPEPLD IPO5 TAF2 BACE1 C6orf120 MYH9 CYP2E1 RARB HMGN5 TYR MGAT5 IGF1R ARID1A SOD1
TFRC SOCS1 MIS18A WWC1 ATRAID PLCH1 LGALS9 CORO1A VDR KCNN3 COL6A1 DDIT3 KLRD1 SLC1A2 PDX1 FBXO7 CAPN1 MTG1 GAL RARRES1 SUGT1 PRKDC ST14 CD276 HNRNPK
TGFB1 TRIM22 YIPF5 PTX3 ELAVL1 GNE POLH CRYAA CDX2 GC CSTB B4GALT2 KLKB1 MAP1LC3A KCNJ5 MCAM ADAMTSL4 AFP MYO7A APP CCL2 APOC2 S100B ALCAM ESRG
GNAS SLC22A17 HMOX1 PSIP1 TFB2M BACH2 MSI1 GSK3B MUC15 MIR200B SIRT2 LIF TPH2 LRP6 HLA-A TSC1 KCNA1 RAC1 TMPRSS2 TPH1 LIMK1 FLG SYK HMGCL ADIPOQ
LEPR CLOCK UCA1 FLOT2 ABCG2 TEKT4P2 PCDHA3 PEX26 PRAF2 SORL1 SKP1 IFNLR1 NRXN3 SAMHD1 OXTR GSTT1 TBX2 LGALS2 XBP1 GMNN ACKR3 DYRK1A PADI4 PMS2 MAP2K6
BGN IGLV@ HSPA8 PCAT4 CBFA2T3 UFD1 CILP HSPB8 STXBP4 WASL DARS2 SGK1 PLXND1 USP37 CALM1 BACH1

Gene set: suggested
